# RING1 (ring finger protein 1) (part 9 of 9)

Organism: Homo sapiens
Source: GTRD 20.06
Method: at least one ChIP-seq meta-cluster of the factor in the promoter, -1000 to +100 bp from the transcription start site

Bound genes, continued:
SNORA79B, SNORA7A, SNORA80A, SNORA80B, SNORA9, SNORC, SNORD104, SNORD114-3, SNORD115-2, SNORD115-37, SNORD12B, SNORD13P3, SNORD14, SNORD1C, SNORD2, SNORD24, SNORD25, SNORD26, SNORD27, SNORD28, SNORD29, SNORD32A, SNORD33, SNORD34, SNORD35A,
SNORD38A, SNORD42B, SNORD43, SNORD45C, SNORD46, SNORD48, SNORD50B, SNORD54, SNORD55, SNORD56, SNORD56B, SNORD57, SNORD58A, SNORD58B, SNORD59A, SNORD63, SNORD66, SNORD7, SNORD71, SNORD83A, SNORD84, SNORD86, SNORD88C, SNORD9, SNORD95,
SNPH, SNRK, SNRNP200, SNRNP25, SNRNP27, SNRNP35, SNRNP40, SNRNP48, SNRNP70, SNRPA, SNRPA1, SNRPA1-DT, SNRPB2, SNRPBP1, SNRPC, SNRPCP11, SNRPCP16, SNRPCP9, SNRPD1, SNRPD3, SNRPE, SNRPF, SNRPF-DT, SNRPG, SNRPN,
SNTA1, SNTB1, SNTB2, SNTG1, SNTG2, SNTG2-AS1, SNU13, SNUPN, SNW1, SNX1, SNX10, SNX10-AS1, SNX11, SNX13, SNX15, SNX16, SNX18, SNX18P2, SNX19, SNX19P4, SNX20, SNX21, SNX22, SNX24, SNX25,
SNX29, SNX29P2, SNX3, SNX30, SNX30-DT, SNX31, SNX33, SNX4, SNX5, SNX6, SNX7, SNX8, SNX9, SOAT1, SOBP, SOCS2, SOCS2-AS1, SOCS3, SOCS3-DT, SOCS4, SOCS5, SOCS5P5, SOCS6, SOCS7, SOD1,
SOD2, SOD3, SOFU1, SOHLH2, SON, SORBS1, SORBS3, SORCS1, SORCS2, SORCS3, SORD, SORD2P, SORL1, SORT1, SOS1, SOS2, SOSTDC1, SOWAHA, SOWAHC, SOX10, SOX12, SOX13, SOX15, SOX17, SOX18,
SOX2, SOX2-OT, SOX21, SOX21-AS1, SOX30, SOX5, SOX6, SOX7-AS1, SOX9-AS1, SP1, SP100, SP110, SP140, SP2, SP3, SP5, SP6, SP7, SP8, SPA17, SPAAR, SPACA3, SPACA5, SPACA6, SPACA7,
SPACA9, SPAG1, SPAG16, SPAG17, SPAG4, SPAG5, SPAG6, SPAG7, SPAG8, SPAG9, SPART, SPATA1, SPATA13, SPATA16, SPATA17, SPATA2, SPATA22, SPATA24, SPATA3, SPATA31A6, SPATA31D2P, SPATA31G1, SPATA32, SPATA33, SPATA4,
SPATA41, SPATA6, SPATA6L, SPATA9, SPATC1, SPATC1L, SPATS1, SPATS2, SPATS2L, SPC24, SPC25, SPCS1, SPCS2, SPDEF, SPDL1, SPDYA, SPDYE4, SPECC1, SPECC1-DT, SPECC1L, SPECC1P2, SPEF2, SPEG, SPEM1, SPEN-AS1,
SPG11, SPG21, SPHK1, SPHKAP, SPICE1, SPIDR, SPIN1, SPIN3, SPINDOC, SPINK1, SPINK2, SPINK4, SPINK9, SPINT1, SPINT2, SPIRE1, SPIRE2, SPMAP1, SPMAP2, SPMIP1, SPMIP3, SPMIP4, SPMIP5, SPMIP6, SPMIP8,
SPMIP9, SPN, SPNS1, SPNS3, SPO11, SPOCD1, SPOCK1, SPOCK2, SPOCK3, SPON2, SPOP, SPOPL, SPP1, SPPL3, SPR, SPRED1, SPRED2, SPRED3, SPRING1, SPRR1A, SPRR1B, SPRR2C, SPRR4, SPRTN, SPRY1,
SPRY2, SPRY4, SPRYD3, SPRYD4, SPSB1, SPSB3, SPTAN1, SPTB, SPTBN1, SPTBN2, SPTBN4, SPTLC1, SPTLC2, SPTSSA, SPTSSB, SPTY2D1, SQLE, SQLE-DT, SQOR, SQSTM1, SRA1, SRBD1, SRCAP, SRCIN1, SRD5A3-AS1,
SREBF2, SREK1, SREK1IP1, SRF, SRFBP1, SRGAP1, SRGAP2, SRGAP3, SRGAP3-AS3, SRGN, SRI, SRM, SRP14, SRP14-DT, SRP14P2, SRP14P3, SRP19, SRP54, SRP68, SRP68P1, SRP72, SRP72P1, SRP72P2, SRP9, SRPK1,
SRPK2, SRPK2P1, SRPRA, SRPRB, SRR, SRRD, SRRM1, SRRM2, SRRM2-AS1, SRRM3, SRRM4, SRRM5, SRRT, SRSF10, SRSF11, SRSF12, SRSF2, SRSF3, SRSF5, SRSF6, SRSF7, SRSF8, SRSF9, SRXN1, SS18,
SS18L1, SS18L2, SSB, SSBL5P, SSBP1, SSBP2, SSBP3, SSBP3P4, SSBP3P5, SSBP4, SSC4D, SSH1, SSH2, SSNA1, SSPN, SSR1, SSR2, SSR4P1, SSRP1, SST, SSTR2, SSTR3, SSTR5-AS1, SSU72, SSU72-AS1,
SSX2IP, ST13, ST13P12, ST13P15, ST13P17, ST13P19, ST13P20, ST13P4, ST18, ST20, ST20-MTHFS, ST3GAL1, ST3GAL2, ST3GAL3, ST3GAL4, ST3GAL5, ST6GAL1, ST6GAL2, ST6GALNAC1, ST6GALNAC2, ST6GALNAC2P1, ST6GALNAC3, ST6GALNAC4, ST6GALNAC6, ST7-OT4,
ST7L, ST8SIA1, ST8SIA4, ST8SIA5, ST8SIA6, ST8SIA6-AS1, STAB2, STAC, STAC3, STAG1, STAG1-DT, STAG3, STAG3L3, STAG3L4, STAG3L5P, STAM, STAM-DT, STAMBP, STAP2, STAR, STARD10, STARD13, STARD4, STARD4-AS1, STARD5,
STARD6, STARD7, STARD8, STARD9, STAT1, STAT2, STAT3, STAT4, STAT4-AS1, STAT5A, STAT5B, STAT6, STAU1, STAU2, STC1, STC2, STEAP1, STEAP1B-AS1, STEAP2, STEAP2-AS1, STEAP3, STEAP4, STIL, STIM1, STIM1-AS1,
STIM2, STIM2-AS1, STIMATE, STIMATE-MUSTN1, STING1, STIP1, STK10, STK11, STK11IP, STK16, STK17A, STK17B, STK24, STK25, STK3, STK31, STK32A, STK32B, STK32C, STK33, STK35, STK36, STK38L, STK40, STKLD1,
STMN1, STMN2, STMN3, STMND1, STMP1, STN1, STOML1, STOML2, STON1, STON1-GTF2A1L, STON2, STOX1, STOX2, STPG1, STPG2, STPG3-AS1, STPG4, STRA6, STRADA, STRADB, STRBP, STRIP1, STRIP2, STRN, STRN3,
STRN4, STT3A, STT3A-AS1, STT3B, STUM, STX10, STX11, STX16, STX18, STX18-AS1, STX18P1, STX1A, STX1B, STX2, STX3, STX4, STX5, STX6, STX7, STX8, STXBP1, STXBP2, STXBP3, STXBP4, STXBP5,
STXBP5-AS1, STXBP5L, STXBP6, STYK1, STYX, STYXL2, SUB1, SUCLA2, SUCLA2-AS1, SUCLG1, SUCLG2, SUCLG2-DT, SUCO, SUDS3, SUFU, SUGCT, SUGP2, SUGT1-DT, SUGT1P1, SUGT1P3, SUGT1P4-STRA6LP, SUGT1P4-STRA6LP-CCDC180, SULF1, SULF2, SULT1A1,
SULT1A2, SULT1C4, SULT4A1, SULT6B1, SUMF2, SUMO1, SUMO2, SUMO2P12, SUMO2P13, SUMO4, SUN1, SUN2, SUN3, SUOX, SUPT16H, SUPT20H, SUPT3H, SUPT4H1, SUPT5H, SUPT6H, SUPT7L, SUPV3L1, SURF1, SURF4, SUSD1,
SUSD4, SUSD5, SUSD6, SUV39H2, SUZ12, SV2A, SV2B, SV2C, SVBP, SVEP1, SVIL, SVIL-AS1, SVIP, SVOP, SVOPL, SWI5, SWT1, SYBU, SYCE1, SYCE1L, SYCE2, SYCN, SYCP1, SYCP2, SYCP2L,
SYDE2, SYF2, SYF2P2, SYK, SYMPK, SYN2, SYN3, SYNC, SYNCRIP, SYNDIG1, SYNDIG1L, SYNE1, SYNE2, SYNE3, SYNE3-AS1, SYNE4, SYNGAP1, SYNGR1, SYNGR3, SYNGR4, SYNJ1, SYNJ2, SYNJ2BP, SYNJ2BP-COX16, SYNPO,
SYNPO2, SYNPO2L, SYNPO2L-AS1, SYNPR, SYNRG, SYPL1, SYS1, SYS1-DBNDD2, SYSRN, SYT1, SYT10, SYT12, SYT13, SYT14, SYT16, SYT17, SYT2, SYT3, SYT5, SYT7, SYT9, SYTL1, SYTL2, SYTL3, SYTL4,
SYVN1, SZRD1, SZT2, TAB2, TAB3, TAC1, TAC3, TACC1, TACC2, TACC3, TACO1, TACR1, TACR1-AS1, TACR2, TACR3, TADA1, TADA2A, TADA2B, TAF10, TAF11, TAF12, TAF13, TAF15, TAF1A, TAF1A-AS1,
TAF1B, TAF1D, TAF1L, TAF2, TAF3, TAF4, TAF4B, TAF5, TAF5L, TAF5LP1, TAF6, TAF6L, TAF7, TAF8, TAF9, TAFA2, TAFAZZIN, TAGLN, TAGLN2, TAGLN3, TAL1, TALDO1, TAMALIN, TANC1, TANC2,
TANGO2, TANGO6, TANK, TAOK1, TAOK2, TAOK3, TAP1, TAP2, TAPBP, TAPBPL, TAPT1, TAPT1-AS1, TARBP1, TARBP2, TARDBP, TARID, TARS1, TARS2, TARS3, TAS2R18P, TAS2R41, TAS2R5, TAS2R62P, TASOR, TASOR2,
TAT, TAT-AS1, TATDN1, TATDN2, TATDN3, TAX1BP1-AS1, TAX1BP3, TBATA, TBC1D1, TBC1D10A, TBC1D10B, TBC1D13, TBC1D14, TBC1D15, TBC1D16, TBC1D17, TBC1D19, TBC1D2, TBC1D20, TBC1D22A, TBC1D22A-AS1, TBC1D23, TBC1D24, TBC1D26, TBC1D28,
TBC1D29P, TBC1D2B, TBC1D30, TBC1D31, TBC1D32, TBC1D3P1-DHX40P1, TBC1D3P2, TBC1D4, TBC1D5, TBC1D8, TBC1D8-AS1, TBC1D9, TBC1D9B, TBCA, TBCB, TBCC, TBCCD1, TBCD, TBCEL, TBCK, TBK1, TBKBP1, TBL1X, TBL1XR1, TBL2,
TBL3, TBP, TBPL1, TBPL2, TBR1, TBX10, TBX19, TBX20, TBX21, TBX4, TBX5, TBX5-AS1, TBX6, TBXA2R, TBXAS1, TC2N, TCAF1, TCAIM, TCAM1P, TCEA1, TCEA2, TCEA3, TCEAL4, TCEAL9, TCEANC2,
TCERG1, TCF12, TCF19, TCF20, TCF21, TCF24, TCF25, TCF4, TCF4-AS1, TCF7, TCF7L1, TCF7L2, TCFL5, TCHHL1, TCHP, TCIRG1, TCL1A, TCL1B, TCN2, TCOF1, TCP1, TCP10L, TCP10L3, TCP11, TCP11L1,
TCP11L2, TCP1P2, TCP1P3, TCTN1, TCTN2, TCTN3, TDG, TDH, TDH-AS1, TDP1, TDP2, TDRD1, TDRD10, TDRD12, TDRD15, TDRD3, TDRD5, TDRD6, TDRD6-AS1, TDRD7, TDRD9, TDRG1, TDRKH, TDRKH-AS1, TDRP,
TEAD1, TEAD2, TEAD3, TEAD4, TEC, TECPR1, TECPR2, TECR, TECRP2, TECTA, TEDC1, TEF, TEFM, TEKT1, TEKT2, TEKT3, TEKT4, TELO2, TEN1, TEN1-CDK3, TENM2, TENM3, TENM4, TENT2, TENT4A,
TENT4B, TENT5A, TENT5C, TENT5D, TEP1, TERB1, TERB2, TERF1, TERF2, TES, TESC, TESK1, TESK2, TESMIN, TESPA1, TET1, TET2, TET3, TEX10, TEX101, TEX12, TEX14, TEX14BP, TEX15, TEX19,
TEX2, TEX22, TEX26, TEX26-AS1, TEX261, TEX264, TEX28, TEX30, TEX35, TEX36, TEX36-AS1, TEX38, TEX41, TEX48, TEX53, TEX55, TEX56P, TEX9, TFAM, TFAP2A, TFAP2C, TFAP2E, TFAP4, TFB2M, TFB2MP1,
TFCP2, TFDP1, TFDP2, TFDP3, TFEB, TFG, TFGP1, TFIP11, TFIP11-DT, TFPI, TFPI2, TFPT, TFR2, TFRC, TG, TGDS, TGFA, TGFA-IT1, TGFB1, TGFB1I1, TGFB2, TGFB3, TGFBI, TGFBR1, TGFBR2,
TGFBR3, TGFBRAP1, TGIF1, TGIF2, TGM2, TGM3, TGM5, TGM7, TGS1, TH2LCRR, THADA, THAP1, THAP10, THAP11, THAP12, THAP12P3, THAP12P8, THAP2, THAP3, THAP4, THAP5, THAP7, THAP7-AS1, THAP8, THAP9,
THAP9-AS1, THBD, THBS1, THBS2, THBS3, THBS3-AS1, THBS4, THBS4-AS1, THEM4, THEM5, THEMIS2, THNSL1, THOC1, THOC3, THOC5, THOP1, THPO, THRA, THRAP3, THRAP3P1, THRB, THRSP, THSD1, THSD4, THSD4-AS1,
THSD7A, THTPA, THUMPD2, THUMPD3, THUMPD3-AS1, THY1, THYN1, TIA1, TIAL1, TIALD, TIAM1, TIAM1-AS1, TIAM2, TICAM1, TICAM2, TIE1, TIFA, TIFAB-AS1, TIGAR, TIGD1, TIGD2, TIGD3, TIGD4, TIGD5, TIGD6,
TIGD7, TIGIT, TILRLS, TIMELESS, TIMM10B, TIMM13, TIMM17A, TIMM22, TIMM23, TIMM23B, TIMM29, TIMM44, TIMM8B, TIMM9, TIMP2, TINAGL1, TINCR, TINF2, TIPARP, TIPE1, TIPE3, TIPIN, TIPRL, TIRAP, TIRAP-AS1,
TJAP1, TJP1, TJP2, TJP3, TK1, TK2, TKFC, TKT, TKTL1, TLCD1, TLCD2, TLCD3A, TLCD3B, TLCD4, TLCD4-RWDD3, TLCD5, TLE1, TLE1-DT, TLE2, TLE3, TLE4, TLE5, TLE6, TLK1, TLK2,
TLL1, TLL2, TLN1, TLN2, TLN2-AS2, TLNRD1, TLR10, TLR4, TLR5, TLX1, TLX1NB, TLX2, TLX3, TM2D1, TM2D3, TM4SF1, TM4SF18-AS1, TM4SF19, TM4SF19-AS1, TM4SF20, TM4SF4, TM6SF1, TM7SF3, TM9SF1, TM9SF4,
TMA7, TMBIM4, TMBIM6, TMC1, TMC2, TMC4, TMC5, TMC6, TMC7, TMCC1, TMCC1-DT, TMCC2, TMCC3, TMCO1, TMCO5A, TMCO6, TMED1, TMED10, TMED2, TMED3, TMED5, TMED6, TMED8, TMEFF2, TMEM101,
TMEM106A, TMEM106B, TMEM106C, TMEM109, TMEM109-DT, TMEM11, TMEM11-DT, TMEM116, TMEM117, TMEM120A, TMEM120B, TMEM121B, TMEM123, TMEM123-DT, TMEM125, TMEM126A, TMEM127, TMEM128, TMEM129, TMEM130, TMEM131, TMEM131L, TMEM132A, TMEM132B, TMEM132C,
TMEM132D, TMEM132D-AS1, TMEM132D-AS2, TMEM132E, TMEM132E-DT, TMEM134, TMEM135, TMEM138, TMEM143, TMEM145, TMEM147, TMEM147-AS1, TMEM14A, TMEM14B, TMEM14B-DT, TMEM14C, TMEM150A, TMEM150B, TMEM150C, TMEM151B, TMEM156, TMEM158, TMEM160, TMEM161A, TMEM161B,
TMEM161B-DT, TMEM163, TMEM164, TMEM165, TMEM167A, TMEM167B, TMEM168, TMEM169, TMEM17, TMEM170A, TMEM170B, TMEM171, TMEM174, TMEM175, TMEM177, TMEM178A, TMEM178B, TMEM179, TMEM179B, TMEM18, TMEM18-DT, TMEM182, TMEM183A, TMEM183AP1, TMEM183AP2,
TMEM183BP, TMEM184A, TMEM184B, TMEM184C, TMEM185A, TMEM185B, TMEM186, TMEM191A, TMEM191C, TMEM192, TMEM196, TMEM198, TMEM198B, TMEM200A, TMEM200B, TMEM200C, TMEM203, TMEM208, TMEM209, TMEM212, TMEM213, TMEM214, TMEM216, TMEM217, TMEM218,
TMEM219, TMEM220, TMEM222, TMEM223, TMEM225B, TMEM229A, TMEM229B, TMEM230, TMEM232, TMEM233, TMEM234, TMEM237, TMEM242, TMEM243, TMEM248, TMEM248P1, TMEM25, TMEM252-DT, TMEM253, TMEM254, TMEM255B, TMEM256, TMEM258, TMEM260, TMEM263,
TMEM263-DT, TMEM266, TMEM267, TMEM268, TMEM269, TMEM270, TMEM271, TMEM272, TMEM273, TMEM275, TMEM30A-DT, TMEM33, TMEM35B, TMEM37, TMEM38A, TMEM38B, TMEM39A, TMEM39B, TMEM40, TMEM41A, TMEM41B, TMEM42, TMEM43, TMEM44, TMEM45A,
TMEM45B, TMEM50A, TMEM50B, TMEM51, TMEM51-AS1, TMEM51-AS2, TMEM52B, TMEM54, TMEM59, TMEM60, TMEM62, TMEM63A, TMEM63B, TMEM63C, TMEM64, TMEM65, TMEM67, TMEM68, TMEM70, TMEM72, TMEM72-AS1, TMEM74B, TMEM79, TMEM80, TMEM86A,
TMEM87A, TMEM87B, TMEM89, TMEM8B, TMEM9, TMEM91, TMEM94, TMEM97, TMEM98, TMF1, TMIGD3, TMOD1, TMOD2, TMOD3, TMOD4, TMPO, TMPO-AS1, TMPOP2, TMPRSS12, TMPRSS3, TMPRSS4, TMPRSS9, TMSB10, TMSB15A, TMSB4X,
TMSB4XP4, TMSB4Y, TMTC2, TMTC3, TMTC4, TMUB1, TMUB2, TMX1, TMX2, TMX2-CTNND1, TMX3, TMX4, TNC, TNFAIP1, TNFAIP3, TNFAIP8, TNFRSF10A, TNFRSF10A-DT, TNFRSF10B, TNFRSF10B-AS1, TNFRSF10C, TNFRSF11B, TNFRSF12A, TNFRSF13B, TNFRSF13C,
TNFRSF1A, TNFRSF9, TNFSF10, TNFSF13, TNFSF13B, TNFSF14, TNFSF8, TNIK, TNIP1, TNIP2, TNK2, TNKS, TNKS2, TNKS2-DT, TNN, TNNI3, TNNT1, TNNT2, TNNT3, TNPO1, TNPO2, TNPO3, TNR, TNRC18, TNRC6A,
TNRC6B, TNRC6C, TNS1, TNS2, TNS2-AS1, TNS3, TNXB, TOB1, TOB1-AS1, TOB2, TOE1, TOGARAM1, TOGARAM2, TOLLIP, TOM1L1, TOMM20, TOMM20L, TOMM20P2, TOMM20P3, TOMM22, TOMM40, TOMM40L, TOMM7, TONSL, TOP1,
TOP1MT, TOP2A, TOP2B, TOP3A, TOP3B, TOP6BL, TOPAZ1, TOPBP1, TOPORS, TOR1A, TOR1AIP1, TOR1AIP2, TOR1B, TOR3A, TOX, TOX-DT, TOX2, TOX3, TOX4, TP53, TP53BP1, TP53BP2, TP53I13, TP53I3, TP53INP1,
TP53INP2, TP53TG1, TP53TG3GP, TP53TG5, TPBGL, TPCN1, TPCN2, TPD52, TPD52L2, TPGS1, TPGS2, TPH2, TPI1, TPI1P2, TPK1, TPM1, TPM2, TPM3, TPM3P9, TPM4, TPMT, TPO, TPP1, TPP2, TPPP,
TPPP2, TPR, TPRA1, TPRG1, TPRG1L, TPRG1LP1, TPRKB, TPRKBP2, TPRN, TPRXL, TPSG1, TPST1, TPST2, TPST2P1, TPT1, TPT1P5, TPTE, TPTE2-AS1, TRA2A, TRA2B, TRABD-AS1, TRABD2B, TRAC, TRADD, TRAF1,
TRAF2, TRAF3, TRAF3IP2, TRAF3IP2-AS1, TRAF3IP3, TRAF4, TRAF5, TRAF6, TRAIP, TRAJ6, TRAK1, TRAK2, TRAM1, TRAM1L1, TRAM2, TRAM2-AS1, TRANK1, TRAP1, TRAPPC1, TRAPPC10, TRAPPC12, TRAPPC13, TRAPPC14, TRAPPC2L, TRAPPC3,
TRAPPC4, TRAPPC5, TRAPPC6A, TRAPPC6B, TRAPPC8, TRAPPC9, TRAV1-2, TRAV18, TRAV22, TRAV3, TRAV4, TRAV6, TRAV8-6, TRBC1, TRBD1, TRBJ1-1, TRBJ1-2, TRBJ2-3, TRBJ2-4, TRBJ2-5, TRBJ2-6, TRBJ2-7, TRBV10-2, TRBV13, TRBV20OR9-2,
TRBV21OR9-2, TRBV22-1, TRBV23-1, TRBV23OR9-2, TRBV24OR9-2, TRBV29OR9-2, TRBV3-1, TRBV4-1, TRBV4-2, TRBV5-3, TRBV5-5, TRBV5-6, TRBV5-7, TRBV6-1, TRBV6-5, TRBV6-6, TRBV6-7, TRBV6-8, TRBV7-2, TRBV7-3, TRBV7-4, TRBV7-5, TRBV7-9, TRBV9, TRD-AS1,
TRDMT1, TREM1, TREM2, TREML1, TREML2, TRERF1, TREX1, TRG-AS1, TRGJ2, TRGJP2, TRGV1, TRGV10, TRGV2, TRGV3, TRGV4, TRGV5, TRGV7, TRGV8, TRHDE, TRIAP1, TRIB1, TRIB2, TRIB3, TRIDDENT, TRIM10,
TRIM11, TRIM11-AS1, TRIM13, TRIM14, TRIM16, TRIM16L, TRIM17, TRIM2, TRIM23, TRIM24, TRIM25, TRIM26, TRIM26BP, TRIM27, TRIM28, TRIM29, TRIM3, TRIM31, TRIM33, TRIM35, TRIM36, TRIM37, TRIM39, TRIM4, TRIM40,
TRIM41, TRIM43B, TRIM45, TRIM46, TRIM47, TRIM5, TRIM50, TRIM52, TRIM54, TRIM55, TRIM56, TRIM58, TRIM59, TRIM59-IFT80, TRIM6, TRIM6-TRIM34, TRIM62, TRIM64B, TRIM64C, TRIM66, TRIM67-AS1, TRIM68, TRIM69, TRIM7, TRIM71,
TRIM72, TRIM74, TRIM8, TRIM9, TRIML2, TRIO, TRIP10, TRIP11, TRIP12, TRIP13, TRIP4, TRIP6, TRIQK, TRIR, TRIT1, TRMO, TRMT1, TRMT10B, TRMT10C, TRMT11, TRMT112, TRMT1L, TRMT2A, TRMT44, TRMT5,
TRMT6, TRMT61B, TRMT9B, TRMU, TRNAU1AP, TRNP1, TRNT1, TRO, TROAP, TRPC1, TRPC2, TRPC3, TRPC4AP, TRPC6P1, TRPC6P3, TRPC6P5, TRPC6P9, TRPC7-AS2, TRPM1, TRPM2, TRPM3, TRPM4, TRPM6, TRPM7, TRPM8,
TRPV1, TRPV2, TRPV3, TRPV5, TRPV6, TRRAP, TRUB1, TRUB2, TSACC, TSC1, TSC2, TSC22D1, TSC22D1-AS1, TSC22D2, TSC22D3, TSC22D4, TSEN15, TSEN2, TSEN34, TSEN54, TSFM, TSG101, TSGA10, TSHR, TSHZ1,
TSHZ2, TSHZ3, TSKU, TSKU-AS1, TSLIG1, TSLIG2, TSLIG3B, TSLIG3C, TSLP, TSN, TSNAX, TSNAX-DISC1, TSNAX-DT, TSNAXIP1, TSPAN1, TSPAN10, TSPAN11, TSPAN12, TSPAN14, TSPAN15, TSPAN18, TSPAN19, TSPAN2, TSPAN3, TSPAN31,
TSPAN33, TSPAN5, TSPAN9, TSPEAR, TSPEAR-AS1, TSPO, TSPOAP1-AS1, TSPY26P, TSPYL2, TSPYL5, TSPYL6, TSR1, TSR3, TSSC4, TSSK1B, TSSK3, TSSK4, TSSK6, TSTD1, TSTD2, TSTD3, TTBK1, TTBK2, TTC1, TTC12,
TTC12-DT, TTC13, TTC14, TTC14-DT, TTC17, TTC21A, TTC21B, TTC22, TTC23, TTC23-AS1, TTC23L, TTC23L-AS1, TTC24, TTC27, TTC28, TTC28-AS1, TTC3, TTC31, TTC32, TTC33, TTC36-AS1, TTC38, TTC39A, TTC39A-AS1, TTC39B,
TTC39C, TTC39C-AS1, TTC4, TTC41P, TTC4P1, TTC5, TTC6, TTC7A, TTC7B, TTC8, TTC9, TTC9-DT, TTC9C, TTF1, TTF2, TTI1, TTK, TTL, TTLL1, TTLL10, TTLL11, TTLL11-IT1, TTLL12, TTLL13, TTLL2,
TTLL3, TTLL4, TTLL5, TTLL6, TTLL7, TTLL9, TTN, TTPA, TTPAL, TTR, TTYH2, TTYH3, TUB, TUBA1A, TUBA1B, TUBA1C, TUBA3FP, TUBA3GP, TUBA4A, TUBA8, TUBAP11, TUBAP14, TUBAP4, TUBB, TUBB1,
TUBB2B, TUBB2BP1, TUBB3, TUBB3P1, TUBB4A, TUBB4B, TUBB6, TUBB8, TUBB8B, TUBB8P4, TUBB8P5, TUBB8P6, TUBB8P8, TUBBP1, TUBD1, TUBE1, TUBG1P, TUBGCP2, TUBGCP3, TUBGCP4, TUBGCP5, TUBGCP6, TUFMP1, TUFT1, TULP1,
TULP2, TULP3, TULP4, TUNAR, TUSC1, TUSC3, TUT1, TUT4, TUT7, TVP23A, TVP23B, TVP23C, TVP23C-CDRT4, TWF1, TWF2, TWF2-DT, TWIST1, TXLNA, TXLNB, TXLNGY, TXN2, TXNDC12, TXNDC15, TXNDC16, TXNDC17,
TXNDC5, TXNDC9, TXNIP, TXNL1, TXNL4A, TXNL4B, TXNRD1, TXNRD2, TXNRD3, TYK2, TYMS, TYMSP2, TYRO3, TYSND1, TYW1, TYW1B, TYW3, TYW5, TZMP1, U2AF2, U2SURP, U2SURP-AS1, U3, U4, U62631.1,
UACA, UAP1, UAP1L1, UBA1, UBA5, UBA52P9, UBA6, UBA6-DT, UBAC1, UBAC2, UBALD1, UBALD2, UBAP1, UBAP1L, UBAP2, UBAP2L, UBASH3B, UBBP4, UBC, UBE2B, UBE2C, UBE2D1, UBE2D2, UBE2D3, UBE2D4,
UBE2E1, UBE2E2, UBE2E2-DT, UBE2E3, UBE2F, UBE2F-SCLY, UBE2G1, UBE2G2, UBE2H, UBE2J1, UBE2K, UBE2L3, UBE2L5, UBE2L6, UBE2N, UBE2O, UBE2Q1, UBE2Q2, UBE2Q2P1, UBE2Q2P2, UBE2Q2P9, UBE2QL1, UBE2R2, UBE2R2-AS1, UBE2S,
UBE2T, UBE2V1, UBE2V1P4, UBE2V1P6, UBE2V2, UBE2V2P4, UBE2W, UBE2Z, UBE3A, UBE3B, UBE3C, UBE3D, UBE4A, UBE4B, UBFD1, UBIAD1, UBL4A, UBL5P4, UBL7, UBL7-DT, UBLCP1, UBN1, UBN2, UBP1, UBQLN1,
UBQLN1-AS1, UBQLN4, UBR1, UBR2, UBR4, UBR5, UBR7, UBTD2, UBTF, UBXN1, UBXN10, UBXN2A, UBXN2B, UBXN4, UBXN6, UBXN7, UBXN8, UCHL1, UCHL1-DT, UCHL3, UCHL5, UCK1, UCK2, UCKL1, UCMA,
UCN, UCP1, UCP2, UEVLD, UFC1, UFD1, UFD1-AS1, UFM1, UFSP1, UFSP2, UGCG, UGDH, UGDH-AS1, UGGT1, UGP2, UGT1A11P, UGT1A12P, UGT1A4, UGT1A5, UGT1A6, UGT2B7, UGT3A2, UHMK1, UHRF2, UIMC1,
ULBP1, ULBP3, ULK2, ULK3, ULK4, UMAD1, UMOD, UMODL1, UMODL1-AS1, UMPS, UNC119, UNC119B, UNC13B, UNC45A, UNC45B, UNC50, UNC5A, UNC5B-AS1, UNC5CL, UNC79, UNC80, UNC93A, UNC93B1, UNC93B5, UNCX,
UNG, UNK, UNKL, UNKL-AS1, UPB1, UPF1, UPF3A, UPK1A, UPK1B, UPK2, UPK3B, UPP1, UQCC1, UQCC2, UQCC3, UQCC6, UQCR10, UQCRC1, UQCRC2, UQCRFS1-DT, UQCRH, UQCRQ, URAD, URAHP, URB1,
URB2, URGCP, URGCP-MRPS24, URM1, UROD, UROS, USB1, USF1, USF2, USH1C, USH1G, USP1, USP10, USP11, USP12, USP13, USP14, USP15, USP16, USP18, USP19, USP2, USP2-AS1, USP20, USP21,
USP22, USP24, USP25, USP28, USP3, USP3-AS1, USP30, USP31, USP32P1, USP33, USP34, USP34-DT, USP35, USP36, USP37, USP38, USP38-DT, USP39, USP4, USP40, USP41P, USP42, USP43, USP44, USP45,
USP47, USP48, USP49, USP5, USP50, USP53, USP54, USP6, USP6NL, USP6NL-AS1, USP7, USP7-AS1, USP7P1, USP8, USPL1, UTF1, UTP11, UTP14A, UTP15, UTP18, UTP20, UTP23, UTP25, UTP3, UTP4,
UTP6, UTRN, UTS2B, UVRAG, UVSSA, UXS1, UXT, UXT-AS1, VAC14, VAC14-AS1, VAMP1, VAMP2, VAMP3, VAMP4, VAMP5, VAMP8, VANGL1, VANGL2, VAPA, VAPB, VARS1, VARS2, VASH1, VASH2, VASP,
VAT1, Vault, Vault-3, VAV1, VAV2, VAV3, VAV3-AS1, VAX1, VCAN, VCL, VCP, VCPKMT, VDAC1, VDAC1P13, VDAC2, VDAC3, VDR, VEPH1, VEZF1, VEZT, VGF, VGLL2, VGLL3, VGLL4, VHL,
VIL1, VIM, VIM-AS1, VIM2P, VINAC1P, VIPAS39, VIPR1, VIPR2, VIRMA, VIRMA-DT, VKORC1, VKORC1L1, VLDLR, VLDLR-AS1, VMA12, VMA21, VMA22, VMP1, VN1R35P, VN1R71P, VOPP1, VPREB3, VPS11, VPS13A, VPS13B,
VPS13B-DT, VPS13C, VPS13D, VPS16, VPS18, VPS26A, VPS26B, VPS26C, VPS29, VPS33A, VPS33B, VPS33B-DT, VPS35, VPS35L, VPS36, VPS37A, VPS37C, VPS39, VPS41, VPS45, VPS4A, VPS4B, VPS50, VPS51, VPS51P13,
VPS51P19, VPS52, VPS53, VPS54, VPS72, VPS8, VPS9D1, VPS9D1-AS1, VRK1, VRK2, VRK3, VRTN, VSIG10, VSIG10L, VSIG8, VSIR, VSNL1, VSTM2A, VSTM2L, VSTM4, VSTM5, VSX1, VSX2, VTA1, VTI1A,
VTI1B, VTI1BP4, VTRNA1-1, VTRNA1-3, VTRNA2-1, VWA3A, VWA3B, VWA5B2, VWA7, VWA8-AS1, VWCE, VWDE, VWF, VWFP1, VXN, WAC, WAPL, WAPL-DT, WARS1, WARS2, WARS2-AS1, WASF1, WASF2, WASF3, WASH3P,
WASHC2A, WASHC2C, WASHC2FP, WASHC3, WASHC4, WASHC5, WASL, WASL-DT, WBP1, WBP11P1, WBP2, WBP2NL, WBP4, WDCP, WDFY1, WDFY3, WDFY3-AS2, WDFY4, WDHD1, WDPCP, WDR1, WDR11, WDR11-DT, WDR12, WDR18,
WDR19, WDR20, WDR24, WDR25, WDR26, WDR27, WDR3, WDR31, WDR33, WDR35, WDR35-DT, WDR36, WDR37, WDR38, WDR41, WDR43, WDR44, WDR45B, WDR46, WDR48, WDR49, WDR5, WDR53, WDR54, WDR59,
WDR6, WDR62, WDR7, WDR7-OT1, WDR70, WDR70P1, WDR72, WDR73, WDR74, WDR76, WDR77, WDR81, WDR82, WDR86, WDR86-AS1, WDR87, WDR87BP, WDR89, WDR91, WDR93, WDSUB1, WDTC1, WEE1, WEE2-AS1, WFDC1,
WFDC12, WFDC13, WFDC2, WFDC21P, WFDC3, WFDC5, WFDC8, WFS1, WHAMM, WHAMMP4, WHR1, WHRN, WHSC1L2P, WIF1, WIPF1, WIPF1-AS1, WIPF2, WIPI1, WIPI2, WLS, WNK2, WNK4, WNT1, WNT10A, WNT11,
WNT2, WNT2B, WNT3, WNT4, WNT5A, WNT5A-AS1, WNT5B, WNT6, WNT7A, WNT7B, WNT8A, WNT9B, WRAP53, WRAP73, WRN, WRNIP1, WSB1, WSB2, WSCD1, WSCD2, WT1-AS, WTAP, WTAPP1, WTIP, WWC1,
WWC2-AS2, WWC3, WWOX-AS1, WWOX-AS2, WWP1, WWP1-AS1, WWP2, WWTR1, WWTR1-AS1, XAF1, XDH, XG, XIAPP1, XIST, XKR4, XKR4-AS1, XKR6, XKR7, XKR8, XKR9, XNDC1N, XPNPEP1, XPNPEP3, XPO1, XPO4,
XPO5, XPO6, XPO7, XPOT, XPOTP1, XRCC1, XRCC2, XRCC3, XRCC4, XRCC5, XRCC6, XRN1, XRN2, XRRA1, XTBD1, XTBD1P3, XXYLT1, XYLB, XYLT1, XYLT2, YAE1, YAE1-DT, YAF2, YAP1, YAP1-DT,
YARS1, YARS2, YBEY, YBX1, YBX1P7, YBX2, YBX3, YDJC, YEATS2, YEATS4, YES1, YIF1A, YIF1B, YIPF1, YIPF2, YIPF3, YIPF4, YIPF5, YIPF6, YIPF7, YJU2, YJU2B, YKT6, YLPM1, YME1L1,
YOD1, YPEL1, YPEL2, YPEL4, YPEL5, YPEL5P4, YRDC, YRDCP1, YRDCP2, YTHDC1, YTHDC2, YTHDF1, YTHDF1P1, YTHDF2, YTHDF3, YWHAE, YWHAEP7, YWHAG, YWHAH, YWHAQ, YWHAQP5, YWHAQP9, YWHAZ, YY1, YY1AP1,
Y_RNA, Z82244.1, Z82244.2, Z92544.2, Z93930.2, Z94721.1, Z95114.4, Z97200.1, Z97653.1, Z98752.4, Z98884.1, Z98941.1, Z99572.1, Z99774.1, Z99916.3, Z99943.1, ZAR1, ZAR1L, ZBBX, ZBED1, ZBED3, ZBED3-AS1, ZBED4, ZBED5, ZBED5-AS1,
ZBED6, ZBED8, ZBP1, ZBTB1, ZBTB10, ZBTB11, ZBTB12, ZBTB14, ZBTB16, ZBTB17, ZBTB18, ZBTB20, ZBTB21, ZBTB25, ZBTB26, ZBTB3, ZBTB32, ZBTB33, ZBTB34, ZBTB35, ZBTB37, ZBTB38, ZBTB4, ZBTB40, ZBTB41,
ZBTB43, ZBTB44, ZBTB45, ZBTB46, ZBTB49, ZBTB5, ZBTB6, ZBTB7B, ZBTB7C, ZBTB8A, ZBTB8B, ZC2HC1A, ZC2HC1C, ZC3H10, ZC3H11A, ZC3H12A, ZC3H12C, ZC3H12D, ZC3H14, ZC3H15, ZC3H18, ZC3H4, ZC3H6, ZC3H7A, ZC3H8,
ZC3HAV1, ZC3HC1, ZC4H2, ZCCHC10P1, ZCCHC14, ZCCHC17, ZCCHC2, ZCCHC24, ZCCHC3, ZCCHC4, ZCCHC7, ZCCHC8, ZCCHC9, ZCRB1, ZCWPW1, ZCWPW2, ZDBF2, ZDHHC1, ZDHHC11, ZDHHC11B, ZDHHC13, ZDHHC14, ZDHHC16, ZDHHC17, ZDHHC18,
ZDHHC19, ZDHHC1P1, ZDHHC2, ZDHHC20, ZDHHC20P2, ZDHHC21, ZDHHC23, ZDHHC24, ZDHHC3, ZDHHC4, ZDHHC5, ZDHHC6, ZDHHC7, ZDHHC8, ZDHHC9, ZEB1, ZEB1-AS1, ZEB2, ZEB2-AS1, ZEB2P1, ZFAND1, ZFAND2A, ZFAND2A-DT, ZFAND2AP2, ZFAND2B,
ZFAND3, ZFAND3-DT, ZFAND4, ZFAND5, ZFAND6, ZFAT, ZFC3H1, ZFHX2, ZFHX3, ZFHX3-AS1, ZFHX4, ZFP1, ZFP14, ZFP2, ZFP28, ZFP28-DT, ZFP3, ZFP30, ZFP37, ZFP41, ZFP62, ZFP64, ZFP69, ZFP69B, ZFP82,
ZFP90, ZFP91, ZFPL1, ZFPM1, ZFPM2, ZFR, ZFR2, ZFTA, ZFTRAF1, ZFY, ZFYVE1, ZFYVE16, ZFYVE21, ZFYVE26, ZFYVE27, ZFYVE28, ZGPAT, ZHX1, ZHX1-C8orf76, ZHX2, ZHX3, ZIC1, ZIC2, ZIC4, ZIK1,
ZIM2-AS1, ZKSCAN1, ZKSCAN2, ZKSCAN4, ZKSCAN5, ZKSCAN7, ZKSCAN8, ZMAT4, ZMAT5, ZMIZ1, ZMIZ1-AS1, ZMIZ2, ZMPSTE24, ZMYM1, ZMYM2, ZMYM3, ZMYM4, ZMYM5, ZMYM6, ZMYND11, ZMYND12, ZMYND15, ZMYND19, ZMYND8, ZNF10,
ZNF100, ZNF101, ZNF106, ZNF107, ZNF114, ZNF12, ZNF121, ZNF132, ZNF136, ZNF138, ZNF140, ZNF143, ZNF148, ZNF155, ZNF16, ZNF160, ZNF169, ZNF174, ZNF177, ZNF18, ZNF180, ZNF181, ZNF182, ZNF184, ZNF19,
ZNF195, ZNF2, ZNF20, ZNF200, ZNF202, ZNF205, ZNF207, ZNF211, ZNF212, ZNF213, ZNF213-AS1, ZNF214, ZNF217, ZNF219, ZNF22, ZNF22-AS1, ZNF221, ZNF222, ZNF223, ZNF224, ZNF225-AS1, ZNF226, ZNF227, ZNF229, ZNF23,
ZNF230, ZNF230-DT, ZNF232, ZNF232-AS1, ZNF233, ZNF234, ZNF235, ZNF236, ZNF236-DT, ZNF239, ZNF24, ZNF248, ZNF25, ZNF25-DT, ZNF250, ZNF253, ZNF254, ZNF256, ZNF26, ZNF260, ZNF263, ZNF266, ZNF267, ZNF268, ZNF271P,
ZNF273, ZNF274, ZNF276, ZNF277, ZNF280B, ZNF280C, ZNF280D, ZNF282, ZNF283, ZNF284, ZNF286A, ZNF292, ZNF295-AS1, ZNF3, ZNF30, ZNF300, ZNF300P1, ZNF302, ZNF311, ZNF317, ZNF318, ZNF319, ZNF32, ZNF321P, ZNF322,
ZNF324B, ZNF326, ZNF333, ZNF334, ZNF335, ZNF337, ZNF337-AS1, ZNF33A, ZNF33B, ZNF34, ZNF341, ZNF341-AS1, ZNF343, ZNF345, ZNF346, ZNF35, ZNF350, ZNF350-AS1, ZNF354B, ZNF354C, ZNF358, ZNF362, ZNF365, ZNF37A, ZNF382,
ZNF383, ZNF384, ZNF385A, ZNF385C, ZNF385D, ZNF391, ZNF394, ZNF395, ZNF396, ZNF397, ZNF398, ZNF407, ZNF407-AS1, ZNF408, ZNF410, ZNF414, ZNF415, ZNF418, ZNF419, ZNF420, ZNF423, ZNF425, ZNF426, ZNF426-DT, ZNF428,
ZNF430, ZNF431, ZNF432, ZNF433-AS1, ZNF436, ZNF436-AS1, ZNF438, ZNF44, ZNF440, ZNF441, ZNF444, ZNF445, ZNF446, ZNF449, ZNF45, ZNF451, ZNF454, ZNF460, ZNF460-AS1, ZNF462, ZNF467, ZNF471, ZNF473, ZNF475, ZNF48,
ZNF483, ZNF484, ZNF487, ZNF488, ZNF490, ZNF491, ZNF493, ZNF496, ZNF500, ZNF501, ZNF502, ZNF503-AS1, ZNF503-AS2, ZNF510, ZNF512, ZNF512B, ZNF513, ZNF514, ZNF516, ZNF516-AS1, ZNF516-DT, ZNF517, ZNF518A, ZNF518B, ZNF519,
ZNF521, ZNF524, ZNF525, ZNF526, ZNF527, ZNF528, ZNF528-AS1, ZNF529, ZNF529-AS1, ZNF530, ZNF532, ZNF534, ZNF536, ZNF540, ZNF542P, ZNF546, ZNF548, ZNF549, ZNF554, ZNF555, ZNF557, ZNF558, ZNF559, ZNF559-ZNF177, ZNF560,
ZNF561, ZNF561-AS1, ZNF562, ZNF566, ZNF567, ZNF568, ZNF569, ZNF56P, ZNF57, ZNF570, ZNF571, ZNF572, ZNF573, ZNF574, ZNF575, ZNF578, ZNF579, ZNF580, ZNF581, ZNF582, ZNF582-DT, ZNF583, ZNF584, ZNF585A, ZNF585B,
ZNF592, ZNF593, ZNF594, ZNF594-DT, ZNF595, ZNF597, ZNF605, ZNF606, ZNF607, ZNF608, ZNF609, ZNF611, ZNF613, ZNF614, ZNF615, ZNF616, ZNF618, ZNF619, ZNF620, ZNF621, ZNF622, ZNF623, ZNF626, ZNF628, ZNF629,
ZNF630, ZNF638, ZNF639, ZNF641, ZNF644, ZNF648, ZNF649-AS1, ZNF652, ZNF652-AS1, ZNF655, ZNF66, ZNF662, ZNF664, ZNF668, ZNF669, ZNF670, ZNF670-ZNF695, ZNF672, ZNF675, ZNF677, ZNF678, ZNF680, ZNF682, ZNF683, ZNF684,
ZNF687, ZNF687-AS1, ZNF688, ZNF69, ZNF691, ZNF691-DT, ZNF692, ZNF692-DT, ZNF696, ZNF697, ZNF699, ZNF7, ZNF70, ZNF700, ZNF702P, ZNF703, ZNF704, ZNF706, ZNF709, ZNF71, ZNF710, ZNF716, ZNF717, ZNF721, ZNF730,
ZNF732, ZNF736, ZNF738, ZNF740, ZNF747, ZNF750, ZNF75A, ZNF75D, ZNF76, ZNF761, ZNF763, ZNF765, ZNF766, ZNF767P, ZNF768, ZNF77, ZNF770, ZNF771, ZNF773, ZNF774, ZNF775, ZNF777, ZNF778, ZNF778-DT, ZNF780A,
ZNF780B, ZNF781, ZNF782, ZNF785, ZNF786, ZNF789, ZNF79, ZNF790, ZNF790-AS1, ZNF791, ZNF793, ZNF793-AS1, ZNF8, ZNF8-ERVK3-1, ZNF800, ZNF804B, ZNF81, ZNF813, ZNF814, ZNF816, ZNF816-ZNF321P, ZNF821, ZNF827, ZNF83, ZNF830,
ZNF836, ZNF839, ZNF84, ZNF84-DT, ZNF841, ZNF844, ZNF845, ZNF850, ZNF853, ZNF862, ZNF875, ZNF879, ZNF890P, ZNF891, ZNF892, ZNF90, ZNF92, ZNF98, ZNFX1, ZNHIT1, ZNHIT3, ZNHIT6, ZNRD2, ZNRF1, ZNRF2,
ZNRF3, ZNRF3-AS1, ZP1, ZP3, ZPBP, ZPBP2, ZPR1, ZRANB3, ZRSR2P1, ZSCAN10, ZSCAN12, ZSCAN16, ZSCAN18, ZSCAN2, ZSCAN21, ZSCAN22, ZSCAN23, ZSCAN25, ZSCAN26, ZSCAN29, ZSCAN30, ZSCAN31, ZSCAN32, ZSCAN5A, ZSCAN5A-AS1,
ZSCAN9, ZSWIM1, ZSWIM2, ZSWIM3, ZSWIM4, ZSWIM6, ZSWIM8, ZSWIM8-AS1, ZSWIM9, ZUP1, ZWILCH, ZWINT, ZXDC, ZYG11A, ZYX, ZZEF1, ZZZ3
